# PMC7940623-41467 2021 21725 MOESM11 ESM.xlsx-Extended Data Table 9 regulons-ESRRA Extended ESRRA

Organism: Homo sapiens
Source: Enrichr library Rummagene transcription factors
Set type: gene sets mined from supplementary tables of open-access papers
Resource: https://rummagene.com/

Genes (23):
PPARGC1A, LHFPL1, SHANK1, KLHL26, SEC14L2, ESRRA, ZNF76, ANO1, INPPL1, GRM4, SHOX2, RND2, HCN2, ZFR2, SPTB, ATP8A2, SALL2, CDK6, MMACHC, YPEL2, RASGRF1, PLS1, CORO6

Study: PMC7940623
